Gastrulation
Homo sapiens, Human Protein Atlas

Genes (11):
- APELA (apelin receptor early endogenous ligand)
- APLN (apelin)
- APLNR (apelin receptor)
- CFC1 (cryptic, EGF-CFC family member 1)
- CFC1B (cryptic, EGF-CFC family member 1B)
- CRB2 (crumbs cell polarity complex component 2)
- EOMES (eomesodermin)
- LMBRD1 (LMBR1 domain containing 1)
- POGLUT1 (protein O-glucosyltransferase 1)
- RACK1 (receptor for activated C kinase 1)
- SUPT20H (SPT20 homolog, SAGA complex component)
